Organism: Saccharomyces cerevisiae S288C
Source: Alliance of Genome Resources disease annotations
Evidence codes: IEA electronic annotation

Associated genes (3):
- YPK1 (serine/threonine protein kinase YPK1): marker via orthology, IEA based on SGK1 (Hsa)
- RAD4 (Rad4p): implicated via orthology, IEA based on XPC (Hsa)
- YPK2 (putative protein kinase YPK2): marker via orthology, IEA based on SGK1 (Hsa)

Further genes annotated to more specific terms (1):
POL2

Disease: serous cystadenocarcinoma
A cystadenocarcinoma that derives from epithelial cells originating in glandular tissue forming serous lesions.
Identifier: DOID:3114
Synonyms: serous adenocarcinoma; serous carcinoma; serous cystadenocarcinomas; serous papillary cystadenocarcinoma ovary
Parent terms: is a cystadenocarcinoma
Child terms with annotated genes: endometrial serous adenocarcinoma (1)
